# GO0033625 positive regulation of integrin activation

Organism: Mus musculus
Source: miEAA, miRWalk GO mature

microRNAs (1):
mmu-miR-122-5p
